Organism: Sus scrofa
Source: Gene Ontology annotations
Aspect: biological process
Evidence codes: IBA biological aspect of ancestor; IEA electronic annotation; ISS sequence or structural similarity

Genes annotated directly (4):
- MSTN (myostatin): involved in, ISS; IEA
- AKIRIN1 (akirin 1): involved in, IBA; IEA
- RAC2 (Rac family small GTPase 2): involved in, IBA
- BRK1 (BRICK1 subunit of SCAR/WAVE actin nucleating complex): involved in, IBA; IEA

Genes annotated directly: involved in, IEA (10):
CDC42, PLCE1, NCKAP1, TWF2, AVIL, CYFIP1, WASF2, ARPC2, WNT1, PIK3R1

GO term: positive regulation of lamellipodium assembly
Any process that increases the rate, frequency or extent of the formation of a lamellipodium, a thin sheetlike extension of the surface of a migrating cell.
Identifier: GO:0010592
Parent terms: is a regulation of lamellipodium assembly; is a positive regulation of plasma membrane bounded cell projection assembly; is a positive regulation of lamellipodium organization
Regulates: positively regulates lamellipodium assembly
